holoprosencephaly 4
Xenopus laevis, Alliance of Genome Resources disease annotations

A holoprosencephaly that has material basis in heterozygous mutation in the TGIF gene on chromosome 18p11.

Identifier: DOID:0110880
Synonyms: HPE4
Parent terms: is a autosomal dominant disease; is a holoprosencephaly
Evidence codes: IEA electronic annotation

Associated genes (2):
- tgif1.S (TGFB induced factor homeobox 1 S homeolog): implicated via orthology, IEA based on TGIF1 (Hsa)
- tgif1.L (TGFB induced factor homeobox 1 L homeolog): implicated via orthology, IEA based on TGIF1 (Hsa)
